Organism: Homo sapiens
Source: miEAA, GO Annotations indirect mature

microRNAs (298):
hsa-let-7a-5p, hsa-let-7b-5p, hsa-let-7c-5p, hsa-let-7d-5p, hsa-let-7e-5p, hsa-let-7f-5p, hsa-let-7g-5p, hsa-let-7i-5p, hsa-miR-101-3p, hsa-miR-103a-3p, hsa-miR-106a-5p, hsa-miR-106b-3p, hsa-miR-106b-5p, hsa-miR-107, hsa-miR-10b-5p, hsa-miR-1207-5p, hsa-miR-1226-3p, hsa-miR-1238-3p, hsa-miR-1264, hsa-miR-1277-3p, hsa-miR-1277-5p, hsa-miR-128-3p, hsa-miR-1283, hsa-miR-129-5p, hsa-miR-1304-3p,
hsa-miR-1307-3p, hsa-miR-130a-3p, hsa-miR-130b-5p, hsa-miR-1343-3p, hsa-miR-135a-5p, hsa-miR-135b-5p, hsa-miR-136-3p, hsa-miR-137-3p, hsa-miR-139-5p, hsa-miR-140-5p, hsa-miR-141-3p, hsa-miR-142-3p, hsa-miR-142-5p, hsa-miR-143-5p, hsa-miR-144-3p, hsa-miR-145-5p, hsa-miR-146a-5p, hsa-miR-148a-3p, hsa-miR-148b-3p, hsa-miR-153-5p, hsa-miR-15a-5p, hsa-miR-15b-5p, hsa-miR-16-5p, hsa-miR-17-5p, hsa-miR-181a-5p,
hsa-miR-181c-5p, hsa-miR-1827, hsa-miR-183-3p, hsa-miR-186-5p, hsa-miR-1909-3p, hsa-miR-190a-3p, hsa-miR-1915-3p, hsa-miR-193a-3p, hsa-miR-193b-3p, hsa-miR-195-5p, hsa-miR-196a-5p, hsa-miR-196b-5p, hsa-miR-199a-5p, hsa-miR-200a-3p, hsa-miR-200b-3p, hsa-miR-200c-3p, hsa-miR-202-3p, hsa-miR-202-5p, hsa-miR-204-3p, hsa-miR-204-5p, hsa-miR-206, hsa-miR-208a-5p, hsa-miR-208b-5p, hsa-miR-20a-5p, hsa-miR-20b-5p,
hsa-miR-21-5p, hsa-miR-211-5p, hsa-miR-214-3p, hsa-miR-216a-3p, hsa-miR-218-5p, hsa-miR-22-3p, hsa-miR-2276-3p, hsa-miR-2276-5p, hsa-miR-23a-5p, hsa-miR-23b-3p, hsa-miR-23b-5p, hsa-miR-24-3p, hsa-miR-26b-5p, hsa-miR-27a-3p, hsa-miR-27b-3p, hsa-miR-296-5p, hsa-miR-29b-3p, hsa-miR-30a-3p, hsa-miR-30a-5p, hsa-miR-30b-5p, hsa-miR-30c-5p, hsa-miR-30d-5p, hsa-miR-30e-5p, hsa-miR-3121-5p, hsa-miR-3135b,
hsa-miR-3153, hsa-miR-3156-5p, hsa-miR-3183, hsa-miR-326, hsa-miR-330-3p, hsa-miR-335-3p, hsa-miR-335-5p, hsa-miR-339-3p, hsa-miR-342-5p, hsa-miR-34a-5p, hsa-miR-34b-3p, hsa-miR-34c-5p, hsa-miR-3529-5p, hsa-miR-3609, hsa-miR-3619-5p, hsa-miR-363-3p, hsa-miR-3652, hsa-miR-3655, hsa-miR-3661, hsa-miR-3679-3p, hsa-miR-3681-3p, hsa-miR-369-5p, hsa-miR-3690, hsa-miR-3691-5p, hsa-miR-375-3p,
hsa-miR-376b-5p, hsa-miR-376c-3p, hsa-miR-376c-5p, hsa-miR-378a-3p, hsa-miR-378b, hsa-miR-378c, hsa-miR-378d, hsa-miR-378e, hsa-miR-378f, hsa-miR-378h, hsa-miR-378i, hsa-miR-379-5p, hsa-miR-382-3p, hsa-miR-3924, hsa-miR-3927-3p, hsa-miR-3929, hsa-miR-410-3p, hsa-miR-422a, hsa-miR-424-5p, hsa-miR-4263, hsa-miR-4279, hsa-miR-4284, hsa-miR-4291, hsa-miR-4310, hsa-miR-4326,
hsa-miR-4430, hsa-miR-4436b-5p, hsa-miR-4446-5p, hsa-miR-4452, hsa-miR-4458, hsa-miR-4463, hsa-miR-4469, hsa-miR-4478, hsa-miR-4480, hsa-miR-4485-5p, hsa-miR-449a, hsa-miR-4500, hsa-miR-450a-1-3p, hsa-miR-452-5p, hsa-miR-4635, hsa-miR-4638-3p, hsa-miR-4638-5p, hsa-miR-4643, hsa-miR-4646-5p, hsa-miR-4649-3p, hsa-miR-4651, hsa-miR-466, hsa-miR-4664-5p, hsa-miR-4668-5p, hsa-miR-4676-3p,
hsa-miR-4690-3p, hsa-miR-4693-5p, hsa-miR-4695-3p, hsa-miR-4699-3p, hsa-miR-4722-5p, hsa-miR-4723-3p, hsa-miR-4726-3p, hsa-miR-4733-5p, hsa-miR-4752, hsa-miR-4753-3p, hsa-miR-4755-5p, hsa-miR-4763-3p, hsa-miR-4768-3p, hsa-miR-4772-3p, hsa-miR-4789-3p, hsa-miR-4793-5p, hsa-miR-4799-5p, hsa-miR-485-5p, hsa-miR-490-3p, hsa-miR-497-5p, hsa-miR-5006-3p, hsa-miR-5009-5p, hsa-miR-5011-5p, hsa-miR-504-3p, hsa-miR-505-3p,
hsa-miR-5088-3p, hsa-miR-5092, hsa-miR-510-3p, hsa-miR-513a-5p, hsa-miR-515-5p, hsa-miR-5196-3p, hsa-miR-519d-3p, hsa-miR-519d-5p, hsa-miR-519e-5p, hsa-miR-526b-3p, hsa-miR-541-5p, hsa-miR-548ae-3p, hsa-miR-548ah-3p, hsa-miR-548ah-5p, hsa-miR-548aj-3p, hsa-miR-548am-3p, hsa-miR-548aq-3p, hsa-miR-548j-3p, hsa-miR-548x-3p, hsa-miR-5685, hsa-miR-5695, hsa-miR-5698, hsa-miR-5701, hsa-miR-576-5p, hsa-miR-582-5p,
hsa-miR-6079, hsa-miR-608, hsa-miR-6081, hsa-miR-6165, hsa-miR-619-3p, hsa-miR-623, hsa-miR-627-3p, hsa-miR-631, hsa-miR-642a-5p, hsa-miR-6499-3p, hsa-miR-6512-5p, hsa-miR-665, hsa-miR-668-5p, hsa-miR-670-3p, hsa-miR-6715a-3p, hsa-miR-6716-5p, hsa-miR-6722-3p, hsa-miR-6733-5p, hsa-miR-6737-5p, hsa-miR-6739-5p, hsa-miR-6741-3p, hsa-miR-6742-3p, hsa-miR-6747-5p, hsa-miR-6756-5p, hsa-miR-6761-3p,
hsa-miR-6764-5p, hsa-miR-6766-5p, hsa-miR-6769b-3p, hsa-miR-6780a-3p, hsa-miR-6783-3p, hsa-miR-6783-5p, hsa-miR-6787-3p, hsa-miR-6795-3p, hsa-miR-6808-5p, hsa-miR-6812-5p, hsa-miR-6817-3p, hsa-miR-6818-3p, hsa-miR-6819-5p, hsa-miR-6826-3p, hsa-miR-6831-5p, hsa-miR-6832-3p, hsa-miR-6833-5p, hsa-miR-6838-5p, hsa-miR-6840-3p, hsa-miR-6852-5p, hsa-miR-6873-3p, hsa-miR-6880-3p, hsa-miR-6881-3p, hsa-miR-6884-5p, hsa-miR-6887-3p,
hsa-miR-6888-3p, hsa-miR-6892-3p, hsa-miR-6893-5p, hsa-miR-7110-3p, hsa-miR-7111-3p, hsa-miR-7155-5p, hsa-miR-7157-5p, hsa-miR-7160-5p, hsa-miR-761, hsa-miR-765, hsa-miR-8056, hsa-miR-8058, hsa-miR-8063, hsa-miR-8083, hsa-miR-892c-3p, hsa-miR-9-5p, hsa-miR-922, hsa-miR-93-3p, hsa-miR-93-5p, hsa-miR-935, hsa-miR-939-3p, hsa-miR-940, hsa-miR-98-5p

microRNA set: cardiac epithelial to mesenchymal transition (GO:0060317)
